Gene list: MP_ENLARGED_THYROID_GLAND
Species: Mus musculus
Database: MSigDB 2026.2.Mm, Mammalian Phenotype Ontology
Description: increased size of the endocrine gland located in the front and to the sides of the upper part of the trachea, and which secretes thyroid hormone and calcitonin
Exact source: MP:0005355

Members (19):
Duox2, Ret, Btbd3, Men1, Rhobtb1, Slc26a7, Tg, Cfap161, Stk26, Ccdc6, Pdia6, Wdhd1, Lamtor4, Slc5a5, Fgf14, Thrb, Hnf4a, Ids, Tpo
